Organism: Homo sapiens
Source: Harmonizome dataset DisGeNET Gene-Disease Associations
Set type: disease
Association: gene-disease associations curated from genetic association studies
Measurement: genetic association by data aggregation from genome-wide association and other genetic association studies

Genes (11):
- SLC20A1 (solute carrier family 20 member 1)
- FSHB (follicle stimulating hormone subunit beta)
- GNRHR (gonadotropin releasing hormone receptor)
- PRL (prolactin)
- POMC (proopiomelanocortin)
- FOXL2 (forkhead box L2)
- CYP19A1 (cytochrome P450 family 19 subfamily A member 1)
- PROP1 (PROP paired-like homeobox 1)
- SMAD4 (SMAD family member 4)
- POU1F1 (POU class 1 homeobox 1)
- GH1 (growth hormone 1)

Gene set: Follicle Stimulating Hormone Deficiency
Link: https://www.disgenet.org/browser/0/1/0/C0342386
